Organism: Homo sapiens
Source: Harmonizome dataset DisGeNET Gene-Disease Associations
Set type: disease
Association: gene-disease associations curated from genetic association studies
Measurement: genetic association by data aggregation from genome-wide association and other genetic association studies

Genes (30):
- RET (ret proto-oncogene)
- HES7 (hes family bHLH transcription factor 7)
- RTEL1 (regulator of telomere elongation helicase 1)
- HOXD13 (homeobox D13)
- TINF2 (TERF1 interacting nuclear factor 2)
- ITGA8 (integrin subunit alpha 8)
- GREB1L (GREB1 like retinoic acid receptor coactivator)
- TERT (telomerase reverse transcriptase)
- LFNG (LFNG O-fucosylpeptide 3-beta-N-acetylglucosaminyltransferase)
- CHD7 (chromodomain helicase DNA binding protein 7)
- PARN (poly(A)-specific ribonuclease)
- RIPPLY2 (ripply transcriptional repressor 2)
- TBX6 (T-box transcription factor 6)
- GLI1 (GLI family zinc finger 1)
- CXCR4 (C-X-C motif chemokine receptor 4)
- FGF20 (fibroblast growth factor 20)
- TSC1 (TSC complex subunit 1)
- NHP2 (NHP2 ribonucleoprotein)
- SEMA3E (semaphorin 3E)
- MESP2 (mesoderm posterior bHLH transcription factor 2)
- DLL3 (delta like canonical Notch ligand 3)
- WRAP53 (WD repeat containing antisense to TP53)
- DYNC2LI1 (dynein cytoplasmic 2 light intermediate chain 1)
- TSC2 (TSC complex subunit 2)
- EVC2 (EvC ciliary complex subunit 2)
- CTC1 (CST telomere replication complex component 1)
- DKC1 (dyskerin pseudouridine synthase 1)
- EVC (EvC ciliary complex subunit 1)
- NOP10 (NOP10 ribonucleoprotein)
- USB1 (U6 snRNA biogenesis phosphodiesterase 1)

Gene set: Abnormality Of Female Internal Genitalia
An abnormality of the female internal genitalia. (Human Phenotype Ontology, HP_0000008)
Link: https://www.disgenet.org/browser/0/1/0/C4025900
